negative regulation of cytokine production
Rattus norvegicus, Gene Ontology annotations

Any process that stops, prevents, or reduces the rate of production of a cytokine.

Identifier: GO:0001818
Synonyms: down regulation of cytokine biosynthetic process; down regulation of cytokine production; down-regulation of cytokine biosynthetic process; down-regulation of cytokine production; downregulation of cytokine biosynthetic process; downregulation of cytokine production
Parent terms: is a regulation of cytokine production; is a negative regulation of gene expression; is a negative regulation of multicellular organismal process
Regulates: negatively regulates cytokine production
Child terms with annotated genes: negative regulation of cytokine production involved in immune response (26); negative regulation of type I interferon production (48); negative regulation of chemokine production (31); negative regulation of connective tissue growth factor production (1); negative regulation of granulocyte macrophage colony-stimulating factor production (1); negative regulation of hepatocyte growth factor production (2); negative regulation of type II interferon production (46); negative regulation of interleukin-1 production (56); negative regulation of interleukin-10 production (28); negative regulation of interleukin-12 production (19); negative regulation of interleukin-13 production (6); negative regulation of interleukin-16 production (2); negative regulation of interleukin-17 production (28); negative regulation of interleukin-18 production (4); negative regulation of interleukin-2 production (28); negative regulation of interleukin-21 production (4); negative regulation of interleukin-23 production (2); negative regulation of interleukin-3 production (1); negative regulation of interleukin-4 production (9); negative regulation of interleukin-5 production (7); negative regulation of interleukin-6 production (77); negative regulation of interleukin-7 production (1); negative regulation of interleukin-8 production (33); negative regulation of type III interferon production (4); negative regulation of transforming growth factor beta production (13); negative regulation of fibroblast growth factor production (7); negative regulation of interleukin-33 production (2); negative regulation of interleukin-34 production (2); negative regulation of interleukin-32 production (3); negative regulation of cytokine production involved in inflammatory response (40); negative regulation of macrophage colony-stimulating factor production (3); negative regulation of tumor necrosis factor superfamily cytokine production (90); negative regulation of vascular endothelial growth factor production (10); negative regulation of endothelin production (2)
Aspect: biological process
Further genes annotated only to more specific terms: 349
Evidence codes: IEA electronic annotation; IMP mutant phenotype; ISO sequence orthology; ISS sequence or structural similarity

Genes annotated directly (11):
- Mir155 (microRNA 155): acts upstream of, ISO
- Otud5 (OTU deubiquitinase 5): involved in, IEA
- Rgcc (regulator of cell cycle): acts upstream of, ISO
- Ptger4 (prostaglandin E receptor 4): involved in, ISS; IEA; ISO
- Ffar4 (free fatty acid receptor 4): acts upstream of or within, ISO | involved in, ISS; IEA; ISO
- Clec4a (C-type lectin domain family 4, member A): involved in, ISS
- Il10 (interleukin 10): involved in, IMP PMID:8484757; IEA; ISO
- Tyrobp (transmembrane immune signaling adaptor Tyrobp): involved in, IEA
- Cryba1 (crystallin, beta A1): involved in, IMP PMID:21993393
- Axl (Axl receptor tyrosine kinase): acts upstream of or within, ISO | involved in, IEA
- Lgr4 (leucine-rich repeat-containing G protein-coupled receptor 4): involved in, ISS; IEA; ISO

Genes annotated directly: involved in, ISS; ISO (5):
- Atp2b1 (ATPase plasma membrane Ca2+ transporting 1)
- Nptn (neuroplastin)
- Ppp1r11 (protein phosphatase 1, regulatory (inhibitor) subunit 11)
- Srgn (serglycin)
- Syt11 (synaptotagmin 11)

Genes annotated directly: involved in, ISO (13):
Cidea, Clec4a3, Foxp3, Gbp7, Gpnmb, Hdac9, Mir200c, Mir210, Mir93, Mir98, Nfkb1, Nlrp12, Pparg

Genes annotated directly: involved in, IEA; ISO (5):
- Btk (Bruton tyrosine kinase)
- Btn2a2 (butyrophilin, subfamily 2, member A2)
- Casp3 (caspase 3)
- N4bp1 (Nedd4 binding protein 1)
- Twsg1 (twisted gastrulation BMP signaling modulator 1)

Genes annotated directly: acts upstream of or within, ISO (10):
- Rnf128 (ring finger protein 128)
- Ndrg2 (NDRG family member 2)
- Mertk (MER proto-oncogene, tyrosine kinase)
- Epha2 (Eph receptor A2)
- Slc11a1 (solute carrier family 11 member 1)
- Lrrc32 (leucine rich repeat containing 32)
- Ceacam1 (CEA cell adhesion molecule 1)
- Tnfrsf4 (TNF receptor superfamily member 4)
- Tnfsf4 (TNF superfamily member 4)
- Tia1 (TIA1 cytotoxic granule-associated RNA binding protein)
